# sphingolipid biosynthetic process

Organism: Homo sapiens
Source: Gene Ontology annotations
Aspect: biological process
Evidence codes: IBA biological aspect of ancestor; IDA direct assay; IEA electronic annotation; IGI genetic interaction; IMP mutant phenotype; ISS sequence or structural similarity; TAS traceable author statement

The chemical reactions and pathways resulting in the formation of sphingolipids, any of a class of lipids containing the long-chain amine diol sphingosine or a closely related base (a sphingoid).

Genes annotated directly (12):
- SPTLC1 (serine palmitoyltransferase long chain base subunit 1): acts upstream of or within, IDA PMID:25332431 | involved in, TAS PMID:19416851
- SPTLC3 (serine palmitoyltransferase long chain base subunit 3): involved in, TAS PMID:19416851
- CERS1 (ceramide synthase 1): involved in, IDA PMID:12105227; TAS
- HACD2 (3-hydroxyacyl-CoA dehydratase 2): involved in, IGI with UniProtKB:P40857 PMID:18554506; IBA
- SPTLC2 (serine palmitoyltransferase long chain base subunit 2): acts upstream of or within, IDA PMID:25332431 | involved in, TAS PMID:19416851; IDA PMID:26573920; IEA
- SPTSSB (serine palmitoyltransferase small subunit B): acts upstream of or within, ISS | involved in, TAS PMID:19416851
- SPTSSA (serine palmitoyltransferase small subunit A): involved in, TAS PMID:19416851
- ELOVL1 (ELOVL fatty acid elongase 1): involved in, IMP PMID:20937905; IBA; IEA
- ACER1 (alkaline ceramidase 1): involved in, IDA (has output sphingosine 1-phosphate) PMID:17713573
- KDSR (3-ketodihydrosphingosine reductase): acts upstream of or within, IDA PMID:15364918 | involved in, IMP PMID:19141869; TAS; IEA; ISS; 1 more
- HACD1 (3-hydroxyacyl-CoA dehydratase 1): involved in, IGI with UniProtKB:P40857 PMID:18554506; IBA
- B3GNT5 (UDP-GlcNAc:betaGal beta-1,3-N-acetylglucosaminyltransferase 5): involved in, IEA

Genes annotated directly: involved in, IBA (8):
HACD3, ELOVL4, ELOVL7, ELOVL3, ELOVL5, HACD4, ELOVL6, ELOVL2

Genes annotated directly: involved in, TAS (17):
- SPNS2 (SPNS lysolipid transporter 2, sphingosine-1-phosphate)
- SGMS2 (sphingomyelin synthase 2)
- SGMS1 (sphingomyelin synthase 1)
- CSNK1G2 (casein kinase 1 gamma 2)
- FA2H (fatty acid 2-hydroxylase)
- SPHK1 (sphingosine kinase 1)
- CERS6 (ceramide synthase 6)
- ABCC1 (ATP binding cassette subfamily C member 1 (ABCC1 blood group))
- CERS3 (ceramide synthase 3)
- CERT1 (ceramide transporter 1)
- MFSD2B (MFSD2 lysolipid transporter B, sphingolipid)
- ABCG2 (ATP binding cassette subfamily G member 2 (JR blood group))
- CERS2 (ceramide synthase 2)
- CERS5 (ceramide synthase 5)
- SPHK2 (sphingosine kinase 2)
- PPM1L (protein phosphatase, Mg2+/Mn2+ dependent 1L)
- CERS4 (ceramide synthase 4)

Genes annotated directly: involved in, TAS; IEA (5):
DEGS1, DEGS2, PRKD1, PRKD2, PRKD3

Further genes annotated to more specific terms (56):
ST8SIA4 ST6GALNAC5 MECR CYP4F22 TLCD3B ST8SIA5 B3GALNT1 LARGE1 ST3GAL1 B4GALT4 ST8SIA2 A3GALT2 ALOX12B B4GALNT1 ASAH2 ST8SIA1 ACER2 FUT6 ASAH1 TM9SF2 B3GALT4 B4GALT6 UGT8 ST3GAL5 FUT2
FUT9 SMPD1 ST8SIA6 FUT1 CERK ST8SIA3 ASAH2B ALOXE3 OSBP PLEKHA8 ACER3 ST6GALNAC6 CLN8 ABCA2 GAL3ST1 AGK ST3GAL2 B4GALT5 UGCG SAMD8 VAPA ST6GALNAC3 PNPLA1 SMPD2 A4GALT
GBA1 FUT4 ABCA8 SMPD4 ST6GALNAC4 ST3GAL3

Identifier: GO:0030148
Synonyms: sphingolipid anabolism; sphingolipid biosynthesis; sphingolipid formation; sphingolipid synthesis
Parent terms: is a sphingolipid metabolic process; is a lipid biosynthetic process
Child terms with annotated genes: sphinganine-1-phosphate biosynthetic process (1); sphingomyelin biosynthetic process (15); glycosphingolipid biosynthetic process (42); ceramide biosynthetic process (54); sphingoid biosynthetic process (16)
